# collagen type I trimer

Organism: Xenopus tropicalis
Source: Gene Ontology annotations
Aspect: cellular component
Evidence codes: IBA biological aspect of ancestor

A collagen trimer containing alpha(I) chains. The most common form of type I collagen is a heterotrimer containing two alpha1(I) chains and one alpha2(I) chain; homotrimers containing three alpha1(I) chains are also found. Type I collagen triple helices associate to form banded fibrils.

Genes annotated directly (2):
- col1a1 (collagen, type I, alpha 1): part of, IBA
- col1a2 (collagen type I alpha 2): part of, IBA

Identifier: GO:0005584
Parent terms: is a fibrillar collagen trimer
